Organism: Homo sapiens
Source: GenCC gene-disease validity submissions

Genes (1):
- TTC8 (tetratricopeptide repeat domain 8): definitive (autosomal recessive, ClinGen) PMID:14520415 PMID:16308660

Disease: TTC8-related ciliopathy
Identifier: MONDO:1040049
